Organism: Homo sapiens
Source: Harmonizome dataset DISEASES Text-mining Gene-Disease Association Evidence Scores
Set type: disease
Association: gene-disease associations from automated text-mining of biomedical literature
Measurement: association by text-mining

Genes (145):
- CD79A (CD79a molecule)
- PHB2 (prohibitin 2)
- CYLC2 (cylicin 2)
- YJU2B (YJU2 splicing factor homolog B)
- USP32 (ubiquitin specific peptidase 32)
- USE1 (unconventional SNARE in the ER 1)
- GALM (galactose mutarotase)
- PELO (pelota mRNA surveillance and ribosome rescue factor)
- PEAR1 (platelet endothelial aggregation receptor 1)
- BIN3 (bridging integrator 3)
- UGGT1 (UDP-glucose glycoprotein glucosyltransferase 1)
- MYO1B (myosin IB)
- SENP6 (SUMO specific peptidase 6)
- QTRT1 (queuine tRNA-ribosyltransferase catalytic subunit 1)
- CREG1 (cellular repressor of E1A stimulated genes 1)
- MIR95 (microRNA 95)
- COTL1 (coactosin like F-actin binding protein 1)
- GPI (glucose-6-phosphate isomerase)
- LYZ (lysozyme)
- PGA3 (pepsinogen A3)
- PGA4 (pepsinogen A4)
- SUMF2 (sulfatase modifying factor 2)
- RPL3 (ribosomal protein L3)
- SLC5A11 (solute carrier family 5 member 11)
- ZNF224 (zinc finger protein 224)
- MRAP (melanocortin 2 receptor accessory protein)
- MORF4 (mortality factor 4 (pseudogene))
- MUC5B (mucin 5B, oligomeric mucus/gel-forming)
- CACNB4 (calcium voltage-gated channel auxiliary subunit beta 4)
- SLC18A3 (solute carrier family 18 member A3)
- HK1 (hexokinase 1)
- POMGNT1 (protein O-linked mannose N-acetylglucosaminyltransferase 1 (beta 1,2-))
- CELF2 (CUGBP Elav-like family member 2)
- WARS1 (tryptophanyl-tRNA synthetase 1)
- PEX14 (peroxisomal biogenesis factor 14)
- LTF (lactotransferrin)
- SRCIN1 (SRC kinase signaling inhibitor 1)
- CD4 (CD4 molecule)
- ST8SIA2 (ST8 alpha-N-acetyl-neuraminide alpha-2,8-sialyltransferase 2)
- ASIC2 (acid sensing ion channel subunit 2)
- SCNN1D (sodium channel epithelial 1 subunit delta)
- ONECUT3 (one cut homeobox 3)
- MEMO1 (mediator of cell motility 1)
- PPA1 (inorganic pyrophosphatase 1)
- GML (glycosylphosphatidylinositol anchored molecule like)
- TF (transferrin)
- CLDN4 (claudin 4)
- ALB (albumin)
- SLC29A2 (solute carrier family 29 member 2)
- SIM2 (SIM bHLH transcription factor 2)
- GALE (UDP-galactose-4-epimerase)
- SHMT2 (serine hydroxymethyltransferase 2)
- HES4 (hes family bHLH transcription factor 4)
- HIF3A (hypoxia inducible factor 3 subunit alpha)
- TES (testin LIM domain protein)
- USP9X (ubiquitin specific peptidase 9 X-linked)
- SHF (Src homology 2 domain containing F)
- WDFY2 (WD repeat and FYVE domain containing 2)
- TMPO (thymopoietin)
- PNMA1 (PNMA family member 1)
- CARD17P (caspase recruitment domain family member 17, pseudogene)
- HOPX (HOP homeobox)
- HM13 (histocompatibility minor 13)
- DYNLRB1 (dynein light chain roadblock-type 1)
- RFX1 (regulatory factor X1)
- HP (haptoglobin)
- KCNK2 (potassium two pore domain channel subfamily K member 2)
- HPR (haptoglobin-related protein)
- TNNT1 (troponin T1, slow skeletal type)
- TJP2 (tight junction protein 2)
- ALPG (alkaline phosphatase, germ cell)
- ALPP (alkaline phosphatase, placental)
- ALPL (alkaline phosphatase, biomineralization associated)
- CHIA (chitinase acidic)
- IL1B (interleukin 1 beta)
- RNF112 (ring finger protein 112)
- LRBA (LPS responsive beige-like anchor protein)
- OR6B2 (olfactory receptor family 6 subfamily B member 2)
- GAL (galanin and GMAP prepropeptide)
- CASP3 (caspase 3)
- ALAS1 (5'-aminolevulinate synthase 1)
- HHAT (hedgehog acyltransferase)
- KRT9 (keratin 9)
- CACNA1B (calcium voltage-gated channel subunit alpha1 B)
- GSTA3 (glutathione S-transferase alpha 3)
- GSTA2 (glutathione S-transferase alpha 2)
- GSTA4 (glutathione S-transferase alpha 4)
- NHERF4 (NHERF family PDZ scaffold protein 4)
- GAST (gastrin)
- GSTA1 (glutathione S-transferase alpha 1)
- EED (embryonic ectoderm development)
- SIL1 (SIL1 nucleotide exchange factor)
- MPO (myeloperoxidase)
- CLEC3B (C-type lectin domain family 3 member B)
- CAT (catalase)
- MUC3A (mucin 3A, cell surface associated)
- GZMA (granzyme A)
- GLB1 (galactosidase beta 1)
- FLNA (filamin A)
- CNOT2 (CCR4-NOT transcription complex subunit 2)
- OR10K1 (olfactory receptor family 10 subfamily K member 1)
- RDH11 (retinol dehydrogenase 11)
- SHMT1 (serine hydroxymethyltransferase 1)
- TNFRSF11A (TNF receptor superfamily member 11a)
- AK6 (adenylate kinase 6)
- TAS1R3 (taste 1 receptor member 3)
- CAPN2 (calpain 2)
- EMP1 (epithelial membrane protein 1)
- PORCN (porcupine O-acyltransferase)
- TSPO (translocator protein)
- RNASEH2A (ribonuclease H2 subunit A)
- ZNF185 (zinc finger protein 185 with LIM domain)
- S100A12 (S100 calcium binding protein A12)
- TNF (tumor necrosis factor)
- EPGN (epithelial mitogen)
- TTR (transthyretin)
- HMGB1 (high mobility group box 1)
- LCK (LCK proto-oncogene, Src family tyrosine kinase)
- CLEC3A (C-type lectin domain family 3 member A)
- NFKB1 (nuclear factor kappa B subunit 1)
- COL3A1 (collagen type III alpha 1 chain)
- CLEC2B (C-type lectin domain family 2 member B)
- TAC1 (tachykinin precursor 1)
- PFN4 (profilin family member 4)
- ALDOC (aldolase, fructose-bisphosphate C)
- TFF3 (trefoil factor 3)
- ENGASE (endo-beta-N-acetylglucosaminidase)
- PPT2 (palmitoyl-protein thioesterase 2)
- IARS1 (isoleucyl-tRNA synthetase 1)
- CLCA4 (chloride channel accessory 4)
- ALDOB (aldolase, fructose-bisphosphate B)
- CLCA2 (chloride channel accessory 2)
- CXCL3 (C-X-C motif chemokine ligand 3)
- GRAP2 (GRB2 related adaptor protein 2)
- ALDOA (aldolase, fructose-bisphosphate A)
- SEMG1 (semenogelin 1)
- SLC26A3 (solute carrier family 26 member 3)
- CLCA1 (chloride channel accessory 1)
- CHM (CHM Rab escort protein)
- TJP1 (tight junction protein 1)
- ANO1 (anoctamin 1)
- ZMPSTE24 (zinc metallopeptidase STE24)
- MUC2 (mucin 2, oligomeric mucus/gel-forming)
- NOS2 (nitric oxide synthase 2)
- CRP (C-reactive protein)

Set: intestinal infectious disease
An intestinal disease that involves intestinal infection caused by viruses, bacteria, fungi and parasites. (Human Disease Ontology, DOID_100)
